Organism: Caenorhabditis elegans
Source: Alliance of Genome Resources disease annotations
Evidence codes: IEA electronic annotation

Associated genes (1):
- dsc-4 (Microsomal triglyceride transfer protein homolog): implicated via orthology, IEA based on MTTP (Hsa)

Disease: abetalipoproteinemia
A hypolipoproteinemia that is characterized by an inability to fully absorb dietary fats, cholesterol and fat-soluble vitamins, has material basis in an autosomal recessive disorder of lipid metabolism that has material basis in mutation in the microsomal triglyceride transfer protein that catalyzes the transport of lipids and is required in the secretion of BETA-LIPOPROTEINS.
Identifier: DOID:1386
Synonyms: ABETALIPOPROTEINAEMIA; ABL; Bassen Kornzweig disease; Bassen Kornzweig Syndrome; betalipoprotein deficiency disease; betalipoprotein deficiency diseases
Parent terms: is a autosomal recessive disease; is a hypolipoproteinemia; is a hypobetalipoproteinemia; is a acanthocytosis
